increased (1->3)-beta-D-glucan level in periplasmic space
Schizosaccharomyces pombe, PomBase single-locus phenotype annotations

A cell phenotype observed in the vegetative growth phase of the life cycle in which the amount of (1->3)-beta-D-glucan measured in the periplasmic space is greater than normal.

Identifier: FYPO:0005755
Synonyms: increased (1,3)beta-D-glucan level in periplasmic space; increased (1->3)-beta-D-glucan level in periplasmic space during vegetative growth; increased 1,3-beta-D-glucan level in periplasmic space; increased level of (1->3)-beta-D-glucan in periplasmic space
Parent terms: is a increased (1->3)-beta-D-glucan level

Genes whose perturbation gives this phenotype (1):
- css1 (inositol phosphosphingolipid phospholipase C Css1): css1-2 (amino_acid_mutation, Not assayed or wild type, microscopy) PMID:11514435
